Organism: Homo sapiens
Source: Rat Genome Database disease ontology annotations
Evidence codes: EXP inferred from experiment; IDA direct assay; IEP expression pattern; ISO sequence orthology

Genes annotated directly (9):
- TNF (tumor necrosis factor): EXP from CTD PMID:9843018
- TGFB1 (transforming growth factor beta 1): IEP PMID:7510487
- CSF3 (colony stimulating factor 3): EXP from CTD PMID:15863969
- LMNA (lamin A/C): EXP from CTD PMID:15726408
- IL13 (interleukin 13): IEP PMID:12920362
- HGF (hepatocyte growth factor): treatment, IDA PMID:14712301
- MMP1 (matrix metallopeptidase 1): IDA PMID:9804345
- ICAM1 (intercellular adhesion molecule 1): IEP PMID:7916356
- CDKN1A (cyclin dependent kinase inhibitor 1A): ISO PMID:15803328

Further genes annotated to more specific terms (3):
- COL1A1 (collagen type I alpha 1 chain)
- STAT4 (signal transducer and activator of transcription 4)
- SMARCAD1 (SNF2 related chromatin remodeling ATPase with DExD box 1)

Disease: localized scleroderma
A term used to describe a variety of localized asymmetrical SKIN thickening that is similar to those of SYSTEMIC SCLERODERMA but without the disease features in the multiple internal organs and BLOOD VESSELS. Lesions may be characterized as patches or plaques (morphea), bands (linear), or nodules.
Identifier: DOID:8472
Synonyms: circumscribed or localised scleroderma; circumscribed or localized scleroderma; Circumscribed Scleroderma; Frontal Linear Scleroderma en Coup de Sabre; Linear Scleroderma; localised morphea
Parent terms: is a skin disease; is a scleroderma
Child terms with annotated genes: disabling pansclerotic morphea (1); Sclerotylosis (1); Lipodermatosclerosis (1)
